HRI-mediated signaling
Canis lupus familiaris, Gene Ontology annotations

A series of reactions in which a signal is passed on to downstream proteins within the cell via HRI (also known as EIF2AK1), an intracellular protein kinase that is activated by stress signals, such as heme deficiency, oxidative stress, osmotic shock, mitochondrial dysfunction and heat shock.

Identifier: GO:0140468
Synonyms: EIF2AK1-mediated signaling
Parent terms: is a integrated stress response signaling
Aspect: biological process
Evidence codes: IBA biological aspect of ancestor; IEA electronic annotation

Genes annotated directly (1):
- DELE1 (DAP3 binding cell death enhancer 1): involved in, IBA; IEA

Genes annotated directly: involved in, IEA (5):
OMA1, DDIT3, EIF2S1, ATF4, UBR4
